Organism: Homo sapiens
Source: ChEA3 tissue library, lung
Content: genes co-expressed with the factor in samples of this tissue

Co-expressed genes (300):
EDDM3DP, RP11-304C16.3, RP11-224O19.5, RP11-275I14.2, RP11-93O14.1, TUBAP4, RP11-8P13.1, RP11-478C6.4, RP3-452M16.1, EEF1B2P5, ARL5AP4, BPIFA3, PABPN1L, HNRNPA1P56, CTD-2224J9.4, PKMP4, CTC-360J11.4, SPDYE17, RP4-533D7.3, OR6M1, RPL21P38, C12orf71, TMSB10P2, CYP2AB1P, RP11-736I10.2,
YWHAZP7, CTD-3131K8.1, CTB-2L9.1, ACTR3P2, RP11-289K10.1, EQTN, PTGES3P3, AF224669.3, ADAMTS13, MMP21, HMGN2P9, AC069063.2, RP11-466F5.4, ARMH3, KRT17P4, F8A2, ATP8A2P3, RP11-613H2.2, CTA-313A17.3, RP11-480N24.4, RP3-323K23.3, RP11-57G10.1, RP11-283C24.2, CH17-264B6.4, AC007563.4,
RPL10P14, RP1-181J22.1, MON1A, RP11-85G20.1, FRG2C, RPS27P25, YWHAEP5, NTAN1P2, SHLD2P2, AC008065.1, AC104451.2, SFT2D3, RPS15AP5, PRAMENP, RP5-1174J21.2, RP11-152C15.1, SPDYE3, RP11-175B9.2, POU3F1, RP1-152L7.9, AL022397.1, HNRNPKP1, RP11-536P16.5, RPL21P24, MCRS1,
RPS4XP11, PELI3, NOL3, AC104389.32, RP11-269M20.1, RP11-120J4.1, OR7A17, RP11-734E19.1, RP11-343H5.4, ZNF17, HLA-DRB2, RPL21P110, PRDM12, RPL9P3, GAPDHP23, CLIC1P1, AP001052.1, RP11-129B9.1, LRRC37A7P, HMGN2P4, DYNLL1P3, CTD-2349B8.1, PPP1R2B, RP5-882O7.4, AC004980.9,
RPL9P25, GPD2, RP11-407P2.1, CDK4P1, UNC93B6, G6PC1, NPB, MT1H, CCDC74BP1, SC22CB-1E7.1, RP11-192C21.1, C9orf153, RP1-22N22.1, MORF4L1P1, RP11-451M19.2, AC017079.4, CFAP95, GAPDHP31, FTLP5, ALDOAP1, PMS2P5, TGFBR3L, HLA-U, CTD-3236F5.1, ZNF260,
AC104634.3, RP11-529H20.3, RPL39P5, RP11-193E15.4, RP11-597D13.7, RP11-481E4.1, LA16C-17H1.3, HNRNPKP4, PPP1R3E, RP11-302F12.1, CTB-159G17.3, PMS2P9, FRMPD4, KRT8P24, MTMR14, RP11-365F18.1, RP11-415K20.1, RP11-114H23.3, SUPT20HL1, KRT26, IQCF3, GAPDHP74, CELA2A, TUBA5P, MESP2,
RP11-136I14.3, HMGN2P17, RP11-9D8.1, AP000687.1, RASAL1, RP11-762H8.2, RP11-266L9.4, GVQW1, LZTS2, EEF1DP1, RP11-140L24.3, RP11-516A11.1, ARHGAP42P4, IRGM, C5orf22, NDUFA9, RP11-85G20.2, GYS1, RP3-340B19.2, ACO2, SNTG2, RP4-539M6.19, LZTR1, LYL1, YIPF2,
CTD-2313J17.3, CEACAM22P, ZNF813, AC007679.1, JMJD4, RP11-73B8.1, RPL21P18, TAS2R4, P2RX3, RP11-144L1.8, GAPDHP25, EEF1A1P2, RPL21P44, NUDC, MROH2A, RP11-216N14.7, TRAV39, AMDHD1, ELAVL1, UBQLN1, NCS1, RPS18P12, ZNF826P, NANOGNB, RP11-941H19.1,
FTLP14, LDHAP3, FAM9B, AC093826.1, C3orf85, SCN11A, SMARCB1, RP11-234B24.6, RP11-500M8.7, LDHAP5, CLK4, ZNF726, AFAP1, HNRNPA1P21, ADCYAP1, RPL23AP37, AC092155.1, PRDM8, VBP1, GAPDHP29, YWHAZP2, AC009060.1, ZNF175, TBL1X, PGK1P2,
RP11-209M4.1, RP11-30K9.1, GAPDHP71, RP11-112N19.2, ZDHHC5, TRGJP2, GAPDHP38, ACP6, SHD, PPP1R7, PSMD10P2, CTD-2301A4.3, RP11-302B13.5, PMS2P3, RPL13AP7, GAPDHP1, CTD-2192J16.15, OR1AB1P, NRBF2P4, RWDD1, RP11-244E17.1, CHMP6, HAPLN4, DEPDC4, AC002075.4,
PYGM, SPDYE2B, RP1-274L7.4, KLHL40, FAM89B, GPR132, AC006386.1, AC012005.1, ASB6, RP3-393E18.1, RP5-1056L3.3, SCFD2, CHRNA1, CHRNA3, IGFBPL1, CBFB, CABYR, SLC25A41, HDDC3, SEMA5B, VENTXP4, PCBP4, H3P36, EIF5P1, FIZ1,
MFSD6, MTX3, RP11-389O22.4, PAM16, YBX1P2, MARK4, LIM2, RP11-346C16.4, RP11-51O6.1, TRIM63, RP11-777J24.1, DBN1, ZNF790, RP11-267J23.1, RP11-734J24.1, SPATA33, SMIM15, NEUROG2, CLEC17A, PCDHB2, RP11-307E17.11, F8A3, DDB1, SYN2, P3H1

Transcription factor: KCNIP3 (potassium voltage-gated channel interacting protein 3)
